Structure: hyp_hook
Species: Caenorhabditis elegans
Database: WormBase anatomy annotations
Description: Hypodermis associated with hook sensillum of male, contains nucleus P11.ppap
Identifier: WBbt:0004373
Parent terms: is a hook hypodermal cell

Genes expressed here (2):
- cog-1 (Homeobox domain-containing protein): WBPaper00005610
- mab-5 (Homeobox protein mab-5): WBPaper00001798
